Organism: Homo sapiens
Source: Harmonizome dataset TargetScan Predicted Nonconserved microRNA Targets
Set type: microRNA
Association: target gene-microRNA associations predicted using nonconserved miRNA seed sequences
Measurement: association by computational motif search

Genes (720):
CPSF2, CDK6, UEVLD, C5orf24, ACADL, CD163, NUP54, STEAP4, CLDN16, AP4E1, ZNF506, C3orf80, HNRNPA3, ALG11, AGTR1, GSTCD, F5, PIWIL3, SMAD5, EFHC2, GULP1, MGARP, EDIL3, XAGE2, CD5L,
ADAMTSL5, ZNF792, PARD3, NDUFA7, NR2C1, SF3A1, ADH5, PARP4, MAVS, SPDYE3, RBBP8, CCDC47, MFN1, ZNF680, TRAM1L1, MPHOSPH8, ADAM30, NOS2, CHST7, RALA, REG3G, SNX16, CDCA3, AK3, RO60,
CYBRD1, SEC22C, CABCOCO1, PRKG1, MEIOC, INSIG2, MARCHF6, KL, SLC30A7, SPDYE6, SPDYE1, PRLR, HPGD, CFAP44, FBXO33, ZNG1F, B3GALT5, ZNG1E, SMC6, ZNG1B, ZNG1A, CCNY, BBS10, FAM221A, COQ6,
TRUB1, RNF149, ATM, AFDN, PCDHB9, DONSON, ADIPOQ, ZNG1C, FCRL2, ZNF326, NUP50, KIAA1586, CLDN12, DEFA6, RAD54B, STIM2, BTLA, ZDHHC2, SLU7, OPN1SW, JAK2, PCDH9, FGF12, TMEM65, RFC3,
CYP3A7, ASB3, MSANTD4, UTP3, KIF20B, NVL, CACNB4, PHYHIPL, LSM14A, MMUT, PIWIL1, AQP3, ALG10, INSIG1, GUCY1A1, MIPOL1, AKIRIN1, BRIX1, C5orf22, TNFRSF21, MDFIC, CMPK2, RAB27B, KREMEN1, GABPB1,
MZT1, SYT11, C1QTNF9, METTL6, IKBIP, RAPGEF4, ZNF124, CDCA4, LVRN, CCDC179, CREB1, DIPK1A, ZNF649, CPD, ING1, LRRC7, PHOSPHO2-KLHL23, KLHL23, DNAJB4, GPSM2, ABI3BP, MYOZ2, TTPA, AKAP11, ORC5,
STOML3, LIG3, RIOX2, GRIK2, CENPQ, HOXD13, ECPAS, DRAM2, SORCS1, PRKACB, ZNF322P1, DDX46, RBM24, PTGR2, PDAP1, THAP1, MROH9, CCSER1, PHF8, TNFSF10, ZNF239, SACS, FGG, ZRANB2, EVI2A,
PAPLN, CAMK4, LURAP1L, CLDN8, MED29, PRPF39, SPINK5, KNSTRN, GOLGA7, GTF3C3, SCML1, HERPUD1, ADAMTSL3, DNAH8, DPY19L4, FAM50B, CLVS1, PAK1IP1, ANKRD26, C21orf91, KRT222, DIRC1, FYB2, IGF2BP3, ZNF273,
CAMLG, ZNF468, PDLIM5, LIPA, LYPD3, SESTD1, PRKAG2, RGPD5, ZRANB3, TM6SF1, C10orf90, LRRC34, PCNP, MIER1, PAQR9, ETNK1, XPNPEP1, GOLGA5, SHISAL2B, DUT, CD9, DHRS7, PABPC5, SCARF1, NHLRC3,
PLEKHA1, CHSY3, STEAP2, DPYS, FMO5, ZMYND11, SRP9, RAB39A, TNIP2, TMEM64, ACAT2, ZNF184, CDO1, ZNF80, IQCJ, NRK, C3orf38, TOMM20L, SANBR, CHST9, BTBD18, KRT28, AIDA, GFPT1, SBF2,
B3GALNT1, HIPK1, SASS6, KRT24, MTA1, NENF, RGPD6, SGTB, SLC22A10, BMERB1, TVP23C, ERLIN2, ABCB11, CDC14A, MACIR, SCN7A, XCL2, MS4A12, PPIL6, C6orf118, PARD6G, EXPH5, HNF4G, RGPD8, MTCP1,
LACTB, SERPINB2, ADAMDEC1, AP1AR, COMMD2, PAFAH1B2, CWC22, KDM7A, TDP2, CFDP1, FAM20A, RAB3GAP2, UGT2B7, CYP20A1, USP48, ABCA8, CNTN5, OTUD5, HLA-G, DCK, VSIG1, PCMT1, CKAP4, SPACA1, GJB7,
ZNF28, ADSS2, CKS2, GORASP2, YPEL2, PRIMPOL, STAP1, C9orf72, SH3D19, PHC3, ENPP4, TMEM242, RNF128, PARP12, MCIDAS, ZNF624, MARCKS, ARRDC4, TPMT, CEP83, BRWD1, RNF138, ALG10B, SLC6A4, SMARCE1,
SKIL, CFAP210, TWSG1, TIAM2, SUPT3H, PPEF2, DCTN6, PROK2, TMX1, FAM135A, MAIP1, ZNF736, TRIM15, MAPKAPK5, PLEKHH2, THAP6, GPR160, ISM1, NRG4, SLFN5, ZNF23, NUGGC, TFDP3, MBIP, RNASEH2B,
N4BP2, CCDC137, RFPL2, ATRX, SCCPDH, CSGALNACT2, GREB1, UNC45B, MARCHF7, FAM111A, SAV1, SOX7, IFNL1, CCL26, FDFT1, XCL1, TRIM36, ZNF501, HNRNPM, PPIC, TBC1D32, RPS23, DNAJC10, ZFP91, DPY19L2,
CHIC2, CCNB1, UBQLN2, MTHFD1, SPDYE5, COL11A1, AKAP8, SCAMP1, STEEP1, CD109, SLC39A11, HHEX, ACSL4, PRKRA, PECR, G3BP1, ERCC6L2, ADAM18, FAM161A, SDC2, MSH2, EPB41L5, BOD1L1, TP53INP1, IRF2BP2,
SVIP, NMNAT1, EFCAB13, PYHIN1, FAM120C, RIMOC1, ITGAM, PEX3, CYP7B1, PARPBP, C4orf33, DUS4L, PYROXD1, TAT, DCAF8L1, NKAIN3, CLDND1, LNX1, PGAM1, PRDX6, NEDD1, ANKRD20A1, CSTF2T, STAT1, MEX3D,
PCDH10, OXNAD1, PRDM5, CDV3, POLI, BTBD7, APLF, SOX30, MTMR8, BPTF, ANKRD20A4P, SHISA3, PSMC2, FAM174A, LRRC37B, FGFR1OP2, ANKRD20A2P, DPH6, ZBTB11, SNCA, TMEM69, TPRG1, PTPRG, NUFIP1, FMNL2,
KRT15, ME2, FBXL3, MTFR1, CYSLTR2, L3HYPDH, HSF2BP, RHPN2, SELENOP, ZNRF2, GTF2H3, PBK, ECHDC1, ZNF492, HEMGN, LINC02909, DISC1, PPP3R2, GRM5, TRAM1, WNK3, DIAPH3, MIS18BP1, JHY, TSNAX,
PDCD5, KANSL2, RCN2, NRCAM, SPOCK1, ALDH3A2, PCDHB10, MYLK4, IRF8, GSDMA, ZNF587B, IL22RA2, TMEM258, KRIT1, TMEM92, ERBB2, CXCL11, VPS41, TUSC1, RBMX, RFPL3, SEMA3E, EPS8, ZKSCAN3, HSPB8,
VLDLR, CANT1, TPM1, SYNM, ACBD3, RNF111, PHLDA1, HLTF, CHN1, LRRIQ4, ZBED11, MSTN, CSTB, ZNF572, NBEA, ABCA12, FAM114A2, ZBTB20, WBP4, SLC71A1, THOC2, CIP2A, LIMS1, PIGA, FBXO28,
HPSE, TCEAL4, PTPRR, NDC1, ZNF765, IRX5, GOPC, SNX14, SNX15, FMR1NB, OIP5, SPATA6L, LRRC75A, KIF15, ERCC6L, CA8, UGT8, WWP2, WTAP, ZMYM1, LRRC58, EMP1, ATP11A, APOBEC3G, ASF1A,
CBFB, CLCC1, STX17, MTX2, NALCN, PLAG1, PREPL, FDXACB1, TRIM2, LRP2, RTN4, KCNC2, ZNF814, RFX7, ZC3H11A, PGAM4, ARHGEF38, METTL9, FHIP1A, ARPC5, TRPC5, ZCRB1, VDAC2, PLPP6, MRPL35,
ZNF280B, PTPRC, NPNT, CIRBP, FZD6, ELK3, G2E3, SEC22B, OTUD6B, ZNHIT3, OGN, HECTD2, TMEM161B, ZKSCAN7, ZNF627, NIP7, NCOR1, RFTN2, MDM4, CLEC2D, CLCN4, DCAF13, UTRN, PRKAA2, FOXJ3,
GPR171, APOL4, RAD1, AMFR, CRIPT, DHRS1, TNFAIP8, AHCTF1, ZNF117, MAP3K20, PDE6D, P2RY1, KLRC3, FGA, TMPRSS11F, KDM3B, SPHKAP, SRSF3, EIF2AK2, ERG, HLA-A, CLYBL, MSR1, CCDC186, CAGE1,
RAMAC, VWA8, WDR82, DSC1, TRIM9, TRMT13, MAB21L3, GTF2H5, LANCL1, PDE8B, GPR65, TRIM37, CDY1, DCLK1, PRPF4, RUFY2, OCLN, SLAIN1, CAPN2, LRRN3, SMIM10, EFCAB5, OMA1, STK24, DUSP19,
TNS3, HEY1, ADAMTS2, SMIM3, RPS6KA5, OR4C11, SBNO1, B3GALT2, UBE2F, HDIP1, PLAGL2, FNDC7, CDY1B, ABCC4, SGPP1, SUMF1, ME1, FSIP1, SLC15A4, NAALAD2, SYNJ2BP, VTA1, FRMD6, FOXN2, JADE1,
JUND, SLC9A2, ATRN, FRG2, SLC7A1, PTPRE, PHRF1, MRPL1, CUL4A, CHORDC1, ZNF148, DPP8, SLC25A30, PLEKHG4B, RTN1, ATPSCKMT, CIMAP1A, UBP1, CELSR3, SDHB, SMG1, RNF146, ZC3HAV1L, SEC24B, QRSL1,
EFEMP1, RBM44, CIMIP6, METTL15, POLR1D, NUDT10, TASOR, GASK1A, TLR7, AHSA2P, RAD51AP1, DNAH12, MFSD6L, DNAJC21, GPM6B, MCOLN2, YY2, UFM1, PURG, SETD3

Set: hsa-miR-548d-5p
Link: http://www.targetscan.org/cgi-bin/targetscan/vert_70/targetscan.cgi?mirg=hsa-miR-548d-5p
